microRNA set: Serotonin Receptor 2 and STAT3 Signaling
Species: Homo sapiens
Database: miEAA, miRPathDB WikiPathways mature

microRNAs (3):
hsa-miR-125a-5p, hsa-miR-125b-5p, hsa-miR-21-5p
